Curated Gene Ontology annotations of one organism
Evidence codes: IDA direct assay

farnesyl diphosphate metabolic process (biological process, GO:0045338)
- B3TPQ6 (Beta-cubebene synthase): involved in, IDA PMID:18467455

geranyl diphosphate metabolic process (biological process, GO:0033383)
- B3TPQ7 (Alpha-terpineol synthase, chloroplastic): involved in, IDA PMID:18467455

monoterpene biosynthetic process (biological process, GO:0043693)
- B3TPQ7: involved in, IDA PMID:18467455

sesquiterpene biosynthetic process (biological process, GO:0051762)
- B3TPQ6: involved in, IDA PMID:18467455

sesquiterpene synthase activity (molecular function, GO:0010334)
- B3TPQ6: enables, IDA PMID:18467455

terpene synthase activity (molecular function, GO:0010333)
- B3TPQ7: enables, IDA PMID:18467455

chloroplast stroma (cellular component, GO:0009570)
- B3TPQ7: located in, IDA PMID:18467455

Organism: Magnolia grandiflora
